Organism: Mus musculus
Source: Alliance of Genome Resources curated wild-type expression
Aspect: anatomical structure

Genes expressed here (162):
- Ralgps2: (TS24, RT-PCR) PMID:29107558
- Nr2f2: (TS20, RNA in situ) PMID:7708064
- Lmod1 (leiomodin 1 (smooth muscle)): (TS28, immunohistochemistry) PMID:25904789
- Nefm: (TS21, immunohistochemistry) PMID:11793341; (TS24, immunohistochemistry) PMID:11793341
- S100a1: (TS26, immunohistochemistry) PMID:16410827
- Mki67: (TS21, immunohistochemistry) PMID:19854167
- Gjb3: (TS23, RNA in situ) PMID:14516671
- Adgra3: (TS27, knock-in reporter) PMID:34395423; (TS28, knock-in reporter) PMID:34395423
- Sulf2: (TS25, RNA in situ) PMID:25370455; (TS27, RNA in situ) PMID:25370455
- Fgfr2 (fibroblast growth factor receptor 2): (TS24, RT-PCR) PMID:29107558
- Cthrc1: (TS26, knock-in reporter) PMID:18606138
- Notch1: (TS21, immunohistochemistry) PMID:17685488; (TS26, RNA in situ) PMID:9858718
- Hey2: (TS24, RT-PCR) PMID:29107558
- Myo6: (TS20, RT-PCR) PMID:15254021; (TS27, immunohistochemistry) PMID:24470395; 9 more
- Diablo: (TS27, immunohistochemistry) PMID:21722859; (TS23, immunohistochemistry) PMID:21722859; 2 more
- Gli1: (TS24, RT-PCR) PMID:29107558
- Nnat: (TS23, RNA in situ) PMID:7556909
- Limk2: (TS28, immunohistochemistry) PMID:30833597; (TS27, immunohistochemistry) PMID:30833597
- Dio3: (TS28, RNA in situ) PMID:19095741; (TS24, RNA in situ) PMID:19095741; 1 more
- Serpinb6a: (TS28, RNA in situ) PMID:20451170; (TS28, immunohistochemistry) PMID:20451170
- Mir224: (TS28, RT-PCR) PMID:24470395; (TS27, RNA in situ) PMID:24470395; 2 more
- Rfx1: (TS22, immunohistochemistry) PMID:31956913
- Sparcl1: (TS25, RT-PCR) PMID:27792272
- Gpx3: (TS26, immunohistochemistry) PMID:21948268
- Atxn3: (TS24, immunohistochemistry) PMID:15233999
- Enah: (TS24, RT-PCR) PMID:29107558
- Strip2: (TS28, RNA in situ) PMID:25904789
- Nr3c1: (TS27, immunohistochemistry) PMID:8908249
- Gfi1: (TS23, RT-PCR) PMID:15254021; (TS27, RT-PCR) PMID:15254021; 2 more
- Rfx3: (TS21, immunohistochemistry) PMID:31956913
- Tjp1: (TS24, immunohistochemistry) PMID:20602916; (TS27, immunohistochemistry) PMID:24942165; 1 more
- Cd44: (TS28, immunohistochemistry) PMID:34395423; (TS27, immunohistochemistry) PMID:34395423; 1 more
- Smad7: (TS23, RNA in situ) PMID:11231077
- Tes: (TS22, RNA in situ) PMID:23996638
- Ostf1: (TS22, knock-in reporter) PMID:28936620; (TS28, knock-in reporter) PMID:28936620
- Esrrb: (TS26, immunohistochemistry) PMID:29107558; (TS24, immunohistochemistry) PMID:29107558
- Flnb: (TS24, RT-PCR) PMID:29107558
- Limk1: (TS28, immunohistochemistry) PMID:30833597; (TS27, immunohistochemistry) PMID:30833597
- Nherf1: (TS23, immunohistochemistry) PMID:24920589; (TS26, immunohistochemistry) PMID:24920589; 2 more
- Gpc6 (glypican 6): (TS21, RNA in situ) PMID:10480909
- Cdkn1b: (TS27, immunohistochemistry) PMID:24470395; (TS22, immunohistochemistry) PMID:16410827
- Epb41 (erythrocyte membrane protein band 4.1): (TS24, RT-PCR) PMID:29107558
- Mycn: (TS20, RNA in situ) PMID:21448975
- Pvalb: (TS27, immunohistochemistry) PMID:35320729
- Gata3: (TS21, immunohistochemistry) PMID:11793341
- Grxcr2: (TS28, RNA in situ) PMID:25904789
- Jag1: (TS26, RNA in situ) PMID:9858718; (TS22, immunohistochemistry) PMID:35451126; 1 more
- Grp: (TS26, RNA in situ) PMID:25904789
- Anks4b: (TS25, immunohistochemistry) PMID:15461667
- Atp1a1: (TS26, immunohistochemistry) PMID:29107558
- Myo7a: (TS21, RNA in situ) PMID:9278160; (TS25, immunohistochemistry) PMID:11023859; 31 more
- Mir15a: (TS27, RT-PCR) PMID:28941704; (TS27, RNA in situ) PMID:28941704
- Dll1: (TS23, RNA in situ) PMID:17823936
- Pou4f3: (TS26, RT-PCR) PMID:15254021; (TS21, RT-PCR) PMID:15254021; 4 more
- Pten (phosphatase and tensin homolog): (TS24, RT-PCR) PMID:20727948; (TS28, western) PMID:20727948; 1 more
- Mir182 (microRNA 182): (TS22, RNA in situ) PMID:20467336; (TS27, RNA in situ) PMID:20467336; 3 more
- Eya2: (TS22, knock-in reporter) PMID:33715274
- Tff3: (TS25, immunohistochemistry) PMID:28485250
- Otog: (TS28, immunohistochemistry) PMID:11506947; (TS27, immunohistochemistry) PMID:11506947; 1 more
- Arhgap12: (TS27, RT-PCR) PMID:24942165; (TS27, immunohistochemistry) PMID:24942165; 2 more
- Kcnq1: (TS26, immunohistochemistry) PMID:29107558
- Map3k7: (TS24, RT-PCR) PMID:29107558
- Lrig2: (TS20, knock-in reporter) PMID:24086156; (TS24, knock-in reporter) PMID:24086156
- Col11a2: (TS24, RT-PCR) PMID:29107558
- Cldn11: (TS26, immunohistochemistry) PMID:29107558
- Sod1: (TS24, immunohistochemistry) PMID:18716442
- Mirc35hg: (TS27, RNA in situ) PMID:28819115; (TS28, knock-in reporter) PMID:23341629
- Myt1: (TS27, immunohistochemistry) PMID:35320729
- Mir194-2: (TS20, RNA in situ) PMID:28941704; (TS24, RNA in situ) PMID:20467336; 5 more
- Malat1: (TS27, RNA in situ) PMID:28819115
- Limch1: (TS24, RT-PCR) PMID:29107558
- Otol1: (TS28, RT-PCR) PMID:27792272; (TS27, RT-PCR) PMID:27792272; 1 more
- Cdh1: (TS26, immunohistochemistry) PMID:29107558; (TS24, immunohistochemistry) PMID:29107558
- Gjb2: (TS26, immunohistochemistry) PMID:29107558
- Vil1: (TS21, immunohistochemistry) PMID:11984877
- Erbb4: (TS24, RNA in situ) PMID:12821646
- Mir429: (TS27, RNA in situ) PMID:28941704; (TS27, RT-PCR) PMID:28941704
- Ldb3: (TS28, immunohistochemistry) PMID:25904789
- Nrcam: (TS22, RNA in situ) PMID:29536590
- Sfrp1: (TS28, RNA in situ) PMID:26859490; (TS23, RNA in situ) PMID:9739103; 1 more
- Ush1c: (TS25, immunohistochemistry) PMID:15461667
- Clrn1: (TS24, RNA in situ) PMID:12080385; (TS27, RNA in situ) PMID:12080385; 1 more
- Sox10: (TS27, knock-in reporter) PMID:23684581; (TS28, knock-in reporter) PMID:23684581
- Sox12: (TS26, RNA in situ) PMID:18403418; (TS22, RNA in situ) PMID:18403418; 1 more
- Ocrl: (TS24, RT-PCR) PMID:29107558
- Arhgef11: (TS24, RT-PCR) PMID:29107558
- Col27a1: (TS22, RNA in situ) PMID:12766169
- Smarca4: (TS22, RNA in situ) PMID:22513373
- Cdkn1c: (TS27, immunohistochemistry) PMID:19854167
- Ctnnd1: (TS24, RT-PCR) PMID:29107558
- Lfng: (TS28, RNA in situ) PMID:18579736
- Sox2: (TS24, immunohistochemistry) PMID:22340499; (TS27, RNA in situ) PMID:21360794; 13 more
- Jag2: (TS23, RNA in situ) PMID:17823936
- Epha7: (TS23, RNA in situ) PMID:8541219
- Mettl13: (TS28, RNA in situ) PMID:29408807
- Nedd1: (TS23, immunohistochemistry) PMID:18239929; (TS22, immunohistochemistry) PMID:18239929
- Cdkn2d: (TS28, RT-PCR) PMID:20727948; (TS24, RT-PCR) PMID:20727948
- Sec22c: (TS24, RT-PCR) PMID:29107558
- Gata2: (TS22, RNA in situ) PMID:20652952
- Ror1: (TS25, immunohistochemistry) PMID:27162350; (TS22, immunohistochemistry) PMID:27162350
- Cdon: (TS27, RNA in situ) PMID:29139542
- Otx2: (TS23, immunohistochemistry) PMID:29107558; (TS24, immunohistochemistry) PMID:29107558; 2 more
- Pax2: (TS27, immunohistochemistry) PMID:30410537
- Hey1: (TS24, RT-PCR) PMID:29107558
- Mir200b: (TS21, RNA in situ) PMID:24627491
- Etl4: (TS23, RNA in situ) PMID:26678520
- Thbs1: (TS25, RNA in situ) PMID:8400410
- Csnk1d: (TS24, RT-PCR) PMID:29107558
- Trim24: (TS26, RNA in situ) PMID:10525195
- Frzb: (TS27, RNA in situ) PMID:26859490; (TS20, RNA in situ) PMID:26859490; 1 more
- Gpx2: (TS24, RNA in situ) PMID:21323725
- Tle3: (TS24, RNA in situ) PMID:8989517
- Thrb: (TS27, RNA in situ) PMID:19095741; (TS28, RNA in situ) PMID:19095741
- Ganab: (TS24, RT-PCR) PMID:29107558
- Tjp2: (TS27, immunohistochemistry) PMID:20602916; (TS24, immunohistochemistry) PMID:20602916
- Fgfr3: (TS24, RT-PCR) PMID:29107558; (TS23, RNA in situ) PMID:20131355; 2 more
- Nox3: (TS27, RT-PCR) PMID:27792272; (TS25, RT-PCR) PMID:27792272; 1 more
- Celsr1: (TS22, RNA in situ) PMID:23996638
- Ano8 (anoctamin 8): (TS26, RNA in situ) PMID:19059364
- Mir183: (TS27, RT-PCR) PMID:28941704; (TS27, RNA in situ) PMID:21360794; 2 more
- Ccdc50: (TS27, western) PMID:17503326
- Sorcs2: (TS27, immunohistochemistry) PMID:28346477; (TS26, immunohistochemistry) PMID:28346477
- Slc12a2: (TS26, RNA in situ) PMID:11287208
- Dll3: (TS23, RNA in situ) PMID:17823936
- Ptch1: (TS23, RNA in situ) PMID:29139542
- Lmod3: (TS28, RNA in situ) PMID:25904789; (TS28, immunohistochemistry) PMID:25904789
- Sobp: (TS23, RNA in situ) PMID:18579736
- Fzd3: (TS27, immunohistochemistry) PMID:23996638
- Ctnnb1: (TS23, immunohistochemistry) PMID:15078071; (TS25, immunohistochemistry) PMID:15078071
- Dgkd: (TS24, RT-PCR) PMID:29107558
- Six1: (TS22, knock-in reporter) PMID:22340499; (TS21, knock-in reporter) PMID:22340499; 3 more
- Tgfb2: (TS26, RNA in situ) PMID:10349630; (TS24, RNA in situ) PMID:10349630; 3 more
- Rspo2: (TS22, RNA in situ) PMID:23192966; (TS27, RNA in situ) PMID:23192966; 2 more
- Atoh1: (TS22, RNA in situ) PMID:22340499; (TS26, RNA in situ) PMID:22340499; 5 more
- Nr2f1: (TS20, RNA in situ) PMID:7708064
- Panx1: (TS24, immunohistochemistry) PMID:18695503
- Sp1: (TS21, immunohistochemistry) PMID:24627491
- Rpl19: (TS24, RT-PCR) PMID:20727948; (TS28, RT-PCR) PMID:20727948
- Msrb3: (TS27, immunohistochemistry) PMID:24191262; (TS28, immunohistochemistry) PMID:24191262
- Mir194-1: (TS27, RT-PCR) PMID:28941704; (TS27, RNA in situ) PMID:28941704; 5 more
- Mir6715: (TS27, RT-PCR) PMID:24942165; (TS27, RNA in situ) PMID:24942165; 2 more
- Mir96: (TS27, RNA in situ) PMID:21360794; (TS27, RNA in situ) PMID:28941704; 1 more
- Prox1: (TS27, immunohistochemistry) PMID:30410537; (TS23, immunohistochemistry) PMID:16538679; 5 more
- Ptx3: (TS27, immunohistochemistry) PMID:24470395; (TS27, RT-PCR) PMID:24470395; 2 more
- Sox4: (TS22, RNA in situ) PMID:18403418; (TS26, RNA in situ) PMID:18403418; 1 more
- Sox11: (TS26, RNA in situ) PMID:18403418; (TS22, RNA in situ) PMID:18403418; 1 more
- Eya1: (TS21, knock-in reporter) PMID:22340499; (TS21, knock-in reporter) PMID:18678597; 5 more
- Gata3un: (TS27, RNA in situ) PMID:28819115
- Mir140: (TS27, RNA in situ) PMID:20467336; (TS27, RNA in situ) PMID:28941704; 1 more
- Phactr4: (TS24, RT-PCR) PMID:29107558
- Lsm14b: (TS24, RT-PCR) PMID:29107558
- Bsnd: (TS26, immunohistochemistry) PMID:29107558
- Sulf1: (TS27, RNA in situ) PMID:25370455; (TS25, RNA in situ) PMID:25370455
- Nf2: (TS24, RT-PCR) PMID:29107558
- Nherf2: (TS23, immunohistochemistry) PMID:24920589
- Scrib: (TS24, RT-PCR) PMID:29107558
- Htra1: (TS20, immunohistochemistry) PMID:15557215
- Emcn: (TS28, RNA in situ) PMID:25904789
- Aoc3: (TS25, immunohistochemistry) PMID:18729210
- Smad6: (TS23, RNA in situ) PMID:11231077
- Fgfr1: (TS24, RT-PCR) PMID:29107558; (TS26, RNA in situ) PMID:20131355
- Oc90: (TS28, RT-PCR) PMID:27792272; (TS27, RT-PCR) PMID:27792272; 1 more

Further genes annotated to more specific terms (114):
Acvr2a, Acvr2b, Aimp1, Akr1c6, Alcam, Aldh1a2, Alk, Amer1, Amer2, Amer3, Aqp2, Arnt, Arnt2, Bmp4, Bmp6, Boc, Ca13, Ca2, Cachd1, Calb1, Calb2, Casp3, Ccer2, Ccnd1, Cd164l2,
Cdh2, Cdh23, Chd7, Chd8, Cltc, Clu, Col2a1, Cpz, Crabp1, Cwc27, Cyp26a1, Dab2, Dach1, Diaph2, Dkk3, Dlg1, Dtna, Dusp6, Dusp7, Emx2, Esrp1, Ezh2, Fat1, Fat3, Fst,
Fut4, Gba1, Gjb1, Gng8, Gsc, Gsk3b, Hes1, Hes3, Hes5, Heyl, Hmx2, Hmx3, Igf1, Igf1r, Itga3, Itga6, Kncn, Lgr6, Lhfpl5, Lhx3, Lmo3, Macrod2, Madd, Meg3, Msi1,
Myo9a, Ncoa1, Ncor1, Neo1, Nog, Npy, Ntrk3, Ocln, Otoa, Otx1, Pcdh15, Porcn, Prdm16, Prps1, Prr15, Rgma, Rprm, Septin7, Shc4, Shroom2, Slitrk6, Smarcc2, Sstr1, Sstr2, Sstr3,
Sstr4, Sstr5, Tbx1, Tbx2, Tbx3, Tdg, Tmprss3, Tnfrsf19, Trpc3, Tspyl2, Whrn, Wls, Wnt5a, Wnt7a

Structure: cochlea epithelium
Identifier: EMAPA:35247
Parent terms: is a inner ear epithelium; part of cochlea
Child terms with annotated genes: cochlear duct epithelium (142); greater epithelial ridge (46); lesser epithelial ridge (16)
